GO0005675 holo tfiih complex
Homo sapiens, miEAA, miRWalk GO mature

microRNAs (25):
- hsa-miR-1-3p
- hsa-miR-100-5p
- hsa-miR-122-5p
- hsa-miR-1226-3p
- hsa-miR-124-3p
- hsa-miR-1301-3p
- hsa-miR-132-3p
- hsa-miR-15a-5p
- hsa-miR-16-5p
- hsa-miR-17-5p
- hsa-miR-186-5p
- hsa-miR-192-5p
- hsa-miR-215-5p
- hsa-miR-24-3p
- hsa-miR-26b-5p
- hsa-miR-29c-3p
- hsa-miR-30a-5p
- hsa-miR-324-3p
- hsa-miR-33a-5p
- hsa-miR-34a-5p
- hsa-miR-423-3p
- hsa-miR-484
- hsa-miR-92b-3p
- hsa-miR-98-5p
- hsa-miR-99a-5p
